immune response-activating cell surface receptor signaling pathway
Danio rerio, Gene Ontology annotations

The series of molecular signals initiated by an extracellular ligand binding to a receptor on the surface of a cell, leading to the activation or perpetuation of an immune response.

Identifier: GO:0002429
Synonyms: activation of immune response by cell surface receptor signaling pathway; immune response-activating cell surface receptor signalling pathway
Parent terms: is a immune response-activating signaling pathway; is a immune response-regulating cell surface receptor signaling pathway
Child terms with annotated genes: innate immune response activating cell surface receptor signaling pathway (6); complement receptor mediated signaling pathway (13); antigen receptor-mediated signaling pathway (14)
Aspect: biological process
Evidence codes: IEA electronic annotation

Genes annotated directly (1):
- abl1 (ABL proto-oncogene 1, non-receptor tyrosine kinase): involved in, IEA

Further genes annotated to more specific terms (33):
c5ar1, cd79a, cd79b, cmklr1l1, cmklr2, cmklrl2, ecsit, fpr1, fyna, fynb, klhl6, myd88, nfam1, prkcbb, sh2b2, si:ch211-171h4.6, si:ch73-160i9.1, si:ch73-160i9.3, si:dkey-117a8.1, si:dkey-1h24.6, si:dkey-211g8.1, si:dkey-224b4.5, si:dkey-42l23.4, si:dkey-42l23.5, si:dkey-42l23.7,
si:dkey-70p6.1, siva1, slc39a6, syk, tirap, tlr4al, tlr4ba, tlr4bb
